Gse1
Mus musculus, miEAA, miRTarBase mature

microRNAs (5):
mmu-miR-101a-3p, mmu-miR-101b-3p, mmu-miR-466f-3p, mmu-miR-467f, mmu-miR-669f-3p
